chr15 76215611 76290968
Mus musculus, miEAA, miRBase Cluster precursor

microRNAs (3):
- mmu-mir-1942
- mmu-mir-3079
- mmu-mir-6953
